# endocytic vesicle lumen

Organism: Macaca mulatta
Source: Gene Ontology annotations
Aspect: cellular component
Evidence codes: IEA electronic annotation

The volume enclosed by the membrane of an endocytic vesicle.

Genes annotated directly (1):
- CSF3 (colony stimulating factor 3): located in, IEA

Identifier: GO:0071682
Parent terms: is a intracellular organelle lumen; part of endocytic vesicle
